male meiosis cytokinesis
Sus scrofa, Gene Ontology annotations

A cell cycle process that occurs as part of the male meiotic cell cycle and results in the division of the cytoplasm of a cell to produce two daughter cells.

Identifier: GO:0007112
Synonyms: cytokinesis after male meiosis; cytokinesis involved in male meiotic cell cycle
Parent terms: is a meiotic cytokinesis; part of male meiotic nuclear division
Aspect: biological process
Evidence codes: IBA biological aspect of ancestor

Genes annotated directly (1):
- SHCBP1L (SHC binding and spindle associated 1 like): involved in, IBA
